Organism: Homo sapiens
Source: Enrichr library Jensen TISSUES
Set type: genes or proteins expressed in a tissue or cell type
Resource: http://tissues.jensenlab.org/

Genes (9):
- PVRIG (PVR related immunoglobulin domain containing)
- PRLR (prolactin receptor)
- CNTN5 (contactin 5)
- RPL9 (ribosomal protein L9)
- GHR (growth hormone receptor)
- STAMBPL1 (STAM binding protein like 1)
- UBA6 (ubiquitin like modifier activating enzyme 6)
- PNMA3 (PNMA family member 3)
- NCCRP1 (NCCRP1, F-box associated domain containing)

Set: IM-9_cell
